Organism: Arabidopsis thaliana
Source: Gene Ontology annotations
Aspect: biological process
Evidence codes: IDA direct assay

Genes annotated directly (5):
- C/VIF2 (cell wall / vacuolar inhibitor of fructosidase 2): involved in, IDA PMID:15327983
- TRXF1 (thioredoxin F-type 1): involved in, IDA PMID:19631646
- TRX-M4 (thioredoxin M-type 4): involved in, IDA PMID:19631646
- THM1 (thioredoxin M-type 1): involved in, IDA PMID:19631646
- C/VIF1 (cell wall / vacuolar inhibitor of fructosidase 1): involved in, IDA PMID:15327983

Further genes annotated to more specific terms (3):
UVI4-LIKE, UVI4, AT1G17860

GO term: negative regulation of catalytic activity
Any process that stops or reduces the activity of an enzyme.
Identifier: GO:0043086
Synonyms: down regulation of enzyme activity; down-regulation of enzyme activity; down-regulation of metalloenzyme activity; downregulation of enzyme activity; negative regulation of enzyme activity
Parent terms: is a negative regulation of molecular function; is a regulation of catalytic activity
Child terms with annotated genes: negative regulation of hydrolase activity (1); negative regulation of ubiquitin-protein transferase activity (2)
